FtsQBL complex
Pseudomonas aeruginosa PAO1, Gene Ontology annotations

A protein complex required for prokaryotic cell division (FtsZ-dependent cytokinesis). Part of the divisome. Assembled independently of the other divisome components in the cytoplasm prior to transport to the cell septum. In E. coli consists of FtsB, FtsL and FtsQ.

Identifier: GO:1990587
Synonyms: FtsB-FtsL-FtsQ complex
Parent terms: is a divisome complex
Aspect: cellular component
Evidence codes: IBA biological aspect of ancestor

Genes annotated directly (1):
- ftsQ (cell division protein FtsQ): part of, IBA
